Gene list: MP_INCREASED_CIRCULATING_UREA_LEVEL
Species: Mus musculus
Database: MSigDB 2026.2.Mm, Mammalian Phenotype Ontology
Description: any increase in the blood of the amount or concentration of urea (carbonyl group with two C-bound amine groups)
Exact source: MP:0014810

Members (292):
4931429L15Rik Abcc5 Acbd5 Ace Acox3 Adcy6 Adipor1 Agtr1a Angptl1 Ank1 App Aprt Aqp11 Aqp2 Aqp3 Ar Arhgdia Arid5b Arl8b Arv1 Asah1 Atf2 Atp5mg Atp5mk Atp6v0a4
Atp8a1 Axin2 Baz2a Bbs4 Bcl2 Bcl2l11 Bcr Bdkrb2 Bhlhe40 Bicc1 Bicral Bmal1 C1galt1 C1ql3 C3 Cab39 Camk1d Camkmt Cav1 Cblif Cbx6 Ccdc92 Ccr1 Cd1d1 Cd2ap
Cdkn2aip Cfap61 Cfh Cgnl1 Chchd10 Chd7 Cimip2b Clcnkb Cldn11 Cldn2 Cldn7 Col4a1 Col4a3 Col4a4 Col4a5 Cr1l Crybg1 Cth Cttnbp2nl Cul9 Cyp17a1 Cyp19a1 Cys1 D7Ertd443e Daam1
Dcaf8 Dlg5 Dlgap4 Dnah5 Dnase1l2 Dop1b Dph6 Dscc1 Duoxa2 Dusp1 Edn2 Egfr Elmod1 Ermn Eya1 Fads6 Fam171a1 Fam72a Fan1 Fas Fastk Fbln7 Fbxw8 Fgf20 Fgf23
Ficd Galnt11 Gcgr Gckr Gcnt2 Ghr Gimap6 Glis2 Gm2a Gmppa Gnao1 Gne Gpr176 Gria1 Hadha Hap1 Hddc2 Hgsnat Hmox1 Hnrnpd Hspa4l Htr3a Htr4 Id2 Ier5l
Ift80 Ints9 Invs Ism1 Itch Kcnq3 Kctd1 Kctd15 Kics2 Kiss1r Kmt2e Krt32 Lactb Lama5 Lat Lep Lepr Lin7c Lmod3 Lonrf2 Lrba Lsm8 Ltbp1 Lyn Lypd3
Lypd6b Macrod2 Magi2 Mapkbp1 Mgmt Mmut Mocos Mpv17 Mtarc1 Myl12b Myo1e Myo7a Nanos2 Ncald Ndrg4 Nek1 Neu2 Nexmif Nos3 Nphp3 Nphs2 Nrxn2 Nt5dc2 Nudcd3 Nup155
Pak1 Pck1 Pcmt1 Pdcd6ip Pde7b Pdpr Pdzd8 Phb1 Pik3c2a Pilra Pkd1 Pkd2 Pkd2l2 Pkig Pla2g6 Pmm2 Pou2af3 Pou3f3 Ppia Ppp2r5c Ppp3ca Ppt2 Prkra Psg25 Ptgis
Ptgs2 Pthlh Pttg1ip Pwwp3a Pycr2 Ren1 Retreg3 Rhou Rnf187 Rrm2b Rtn3 Samd3 Scarb2 Scarf1 Sclt1 Scube3 Sdc4 Sec24a Senp1 Serpine1 Sgpl1 Sgsh Siglech Sinhcaf Slc12a1
Slc14a1 Slc16a4 Slc25a4 Slc26a3 Slc38a3 Slc3a1 Slc47a1 Slc4a1 Slc6a6 Slc7a2 Slco2b1 Sms Snx3 Sod2 Sord Spp1 Sptb Sptssb Sqstm1 Stk39 Stx11 Stx6 Sult1c1 Syt17 Syt4
Tagap1 Tars3 Tbl1xr1 Tedc1 Tfap2b Thra Timm8a1 Tiparp Tmem218 Tmem86a Tmprss15 Tnfaip1 Tns2 Tomt Trabd2b Tram1 Trip13 Trp73 Tspoap1 Tulp3 Txnip Ubl7 Uchl1 Umod Uox
Upk2 Upk3a Usp1 Vegfa Vsig4 Wdr81 Wiz Wnt11 Wwox Wwtr1 Xdh Xylt2 Zbtb20 Zdhhc13 Zfp644 Zfp950 Zscan10
